Organism: Mus musculus (genes given as human orthologs)
Source: Harmonizome dataset MPO Gene-Phenotype Associations
Set type: phenotype
Association: gene-phenotype associations from phenotyping studies of knockout mice
Measurement: association by various assays depending on phenotype

Genes (61):
CASP4, ATG16L1, VDR, TLR4, MMP1, DUSP1, CLEC6A, NLRX1, GBP5, TLR2, NLRP3, PINK1, B3GNT2, GNAI2, TAX1BP1, PIK3CG, IL1A, SSTR4, ZC3H12A, GFI1, CD300LF, MBTPS1, PYCARD, IL1B, LCP1,
GRN, STAT1, CCR4, MMP7, BIRC3, IFNB1, MAP4K1, NLRC4, PILRB, SERPINB1, AIM2, MAPKAPK2, SOCS2, NFKBIB, CD44, MEFV, RORA, CCL13, CD200R1, NCOA3, CASP12, FCER1G, P2RX7, GPR65, MYD88,
MAP3K8, TIPE2, MUC2, DRD2, NOD2, BPIFA1, PCSK1, CXCL6, IL33, NLRP1, CCR5

Set: abnormal interleukin-1 secretion
anomaly in the production or release of a soluble factor produced by monocytes, macrophages and other cells, which activates T-lymphocytes and potentiates their response to mitogens or antigens (Mammalian Phenotype Ontology, MP_0008650)
Link: http://www.informatics.jax.org/searches/Phat.cgi?id=MP:0008650
